# fumarate metabolic process (GO:0006106)

Organism: Homo sapiens
Source: miEAA, GO Annotations indirect mature

microRNAs (3):
hsa-miR-26b-5p hsa-miR-34a-5p hsa-miR-320a-3p
